Organism: Homo sapiens
Source: Harmonizome dataset COMPARTMENTS Curated Protein Localization Evidence Scores (part 1 of 2)
Set type: cellular component
Association: protein-cellular component associations by integrating evidence from manual literature curation
Measurement: association by literature curation

Genes (3734):
ITGA8, ITGA1, ITGA2, ITGA3, ITGA4, ITGAV, ITGAL, ITGAD, CPEB3, ABAT, AAAS, CALM2, CALM3, CALM1, DLGAP2, DLGAP5, FBXL19, HLA-DQB2, CHMP7, LRRC26, ATP5F1C, RAB3GAP2, RAB3GAP1, DAG1, PSMB7,
PSMB6, PSMB5, PSMB4, PSMB3, PSMB2, PSMB1, TAP1, TAP2, PPP3CA, PPP3CB, SAP30, MCL1, FBXO10, FBXO11, FBXO17, MAP10, MAP1S, CCP110, PCNA, NDEL1, PAXIP1, DYNC1I1, VPS28, DYNC1I2, SKA1,
SKA3, SKA2, LAMB1, MPHOSPH6, MGA, ZW10, NUP107, TNNT1, XRCC3, XRCC2, XRCC5, XRCC4, XRCC6, FTL, BACC1, BCL3, CLMP, ELP6, ELP5, ELP4, ELP3, ELP2, ASXL1, ASXL2, CPLX2,
RIPK1, RIPK2, MMS19, FBF1, ACTN4, HEMK2, SPDL1, SUPV3L1, TRMT112, TSPAN17, EAF1, EAF2, FOXF2, SYNCRIP, KLHL12, KLHL13, MEAF6, NOTCH1, NOTCH2, NOTCH3, POC1A, POC1B, SNRPD3, SNRPD2, SNRPD1,
IFT43, MARK2, WDR12, WDR19, KCTD13, CRCP, TUBA1C, TUBA1B, TUBA1A, NXF2B, ANAPC1, ANAPC2, ANAPC5, ANAPC4, ANAPC7, PSMD14, PSMD11, PSMD10, PSMD13, PSMD12, EXOSC10, EEF1A1, ZFHX3, RFC2, NUP62,
DCXR, NFYC, NFYB, NFYA, SKIL, SPAST, CEP128, EIF4EBP3, PDHA1, ERCC6, CD247, BCL2L11, GTF2H3, GTF2H2, GTF2H1, GTF2H4, SMARCC2, SMARCC1, BLOC1S6, BLOC1S1, YBX1, NCOA6, RIF1, AP1S1, HAND2,
NSMCE3, FANCG, FANCE, FANCC, FANCB, FANCA, FANCM, FANCL, HSPD1, CIAO3, KRIT1, WWP1, AFF4, WASHC5, PHF20, GPR62, GPR63, GPR61, RPAP2, INSM1, PEX11G, SUPT5H, NDE1, DYNLT3, STRAP,
UBL4A, RRP8, SCNN1B, SCNN1A, TSLIG3B, CAMSAP1, CD200R1, ARL3, MLXIPL, DCTN2, DCTN1, KNTC1, ITGB1, ITGB3, ITGB2, ITGB5, ITGB4, ITGB7, ITGB6, ITGB8, RAN, LY96, RNASEH2A, RNASEH2C, RNASEH2B,
ABCB6, ITGA10, ITGA11, MAML1, PEX5L, LRP2, LRP8, C8A, TBCCD1, MAP6, MAP4, MAPT, SUPT4H1, EED, PDHB, SGF29, CHRNA4, CHRNA7, CHRNA2, CHRNA3, TTC21B, AP5Z1, TSLIG2, CDCA8, RELA,
COPS8, COPS2, COPS3, COPS6, COPS4, COPS5, TEX10, CXADR, MAD2L2, MAD2L1, DYNLL1, GPS1, GPS2, RICTOR, WAPL, MORF4, PCM1, MAD2L1P1, RTRAF, NBN, NFKB2, SIAH1, P2RX3, P2RX2, RMDN3,
DIS3, BAP1, SHARPIN, MTUS1, DST, CAPZA1, TRPC4AP, GRIN3A, FADD, VPS53, UPF1, UPF2, KRT6C, PINX1, AEBP2, MAGOH, SOD1, INO80, CR1L, NUP153, SERPINA5, ANP32E, ALMS1, GPR119, NEDD9,
SFR1, BUB1, BUB3, OGT, FOXE3, SKI, GEM, ATRX, SNAPC4, ODF2, CIAO2B, WDR5, CHRAC1, TRIM55, TRIM54, PARD3, RFC5, RFC4, RFC1, CBX8, CBX7, CBX6, CBX4, CBX3, CBX2,
CBX1, SHOC2, ERCC8, ERCC1, ERCC2, ERCC3, ERCC4, PFKM, PFKL, SSR4, OXA1L, DPM3, DPM2, DPM1, CHURC1, NIPBL, CKAP2, CKAP5, BCL2L1, MEFV, OS9, NPHS2, TMED7, HNRNPU, HNRNPK,
TADA1, TADA3, AHCTF1, ARL2BP, CHM, TRADD, DCAF7, DCAF6, DCAF5, DCAF4, DCAF8, POLR3F, POLR3G, POLR3D, POLR3E, POLR3B, POLR3C, POLR3A, POLR3H, RBCK1, URI1, SCX, KLHL42, APAF1, ACVR1,
SWSAP1, HOOK2, HOOK3, HOOK1, CAMK2D, CAMK2G, CAMK2B, PRKDC, KLHL41, REST, PHF21A, MCM8, CCAR2, DNAJC10, EPRS1, SCML2, NUP214, FIS1, CYP2A6, GET4, GCH1, ELP1, CLTCL1, GCOM1, MEN1,
TTI1, TADA2A, CNOT12, MAT2B, KNL1, FHIP1B, ACTC1, DSN1, RAD51D, RAD51C, RAD51B, GATAD2A, KCNS1, SPOP, TP53BP1, CACNA2D1, KLHL7, KLHL3, KLHL8, KLHL9, DDB2, SYNE1, SYNE2, SYNE3, KCNMA1,
FLNA, TESPA1, PSMD8, PSMD4, PSMD7, PSMD6, PSMD1, PSMD3, PSMD2, COPS7B, COPS7A, CEP350, TUBB, HDAC1, HDAC3, HDAC2, HDAC5, HDAC6, HDAC9, HDAC8, PLA2R1, SRCAP, MAP3K11, TM7SF2, HDAC11,
HDAC10, IKBKG, SYNM, POLE3, MALT1, DNAH17, UBE2L3, RGS14, RGS11, MZT2A, MZT2B, ZNF703, GRIN1, DHX9, NUP98, XPC, NUP93, GTSE1, NSL1, SMAD5, SMAD6, SMAD7, SMAD1, SMAD2, SMAD3,
TCEA2, LEO1, APP, APC, CDC5L, SBDS, AP2A1, NSUN2, PAGR1, BRD8, BRD1, CSF2RB, DMD, SEH1L, ATAT1, WASHC4, OLR1, IL4R, DYNC1LI1, PRKACA, PRKACB, NUP160, GNA15, MAU2, CSNK1A1,
LDLR, CAVIN3, ATP5F1A, LMNA, TMEM102, KRT3, KRT7, KRT5, KRT4, DACT1, INSR, RPA4, RPA1, RPA3, RPA2, PHC1, PHC3, PHC2, PEDS1-UBE2V1, MSL2, NUP85, PYCARD, UBE2D2, UBE2D1, SAP130,
WASHC3, FBXO31, REV3L, NEK6, NEK7, NEK2, CCSAP, CCDC6, AURKA, AURKB, AURKC, CAV2, CAV3, CAV1, SARNP, FBXL3, FBXL5, TBPL1, ATP5PF, ATP5ME, ATP5PD, ATP5PO, ATP5F1B, ATP5F1E, ATP5F1D,
CLPX, CLPP, CLP1, GABRQ, KRT16, KRT14, KRT13, KRT10, KRT18, ARIH1, CHRFAM7A, NDUFA11, NDUFA12, NDUFA13, GNG5, UGT3A1, SMARCE1, MTOR, ROR1, TRRAP, HSPB1, LIG4, PEDS1, TAF7, TAF6,
TAF5, TAF4, TAF3, TAF2, TAF1, TAF9, PSMA3, IL12B, IL12A, FIGLA, KIF4A, DMTN, EIF4E2, WDR77, PCF11, ZWINT, BABAM1, NDC1, BAG6, AGO2, AMFR, LPXN, NUP43, ITLN1, EXOSC8,
EXOSC9, EXOSC2, EXOSC3, EXOSC1, EXOSC6, EXOSC7, EXOSC4, EXOSC5, INCENP, SKP2, SKP1, SUN2, SUN1, GPER1, USP22, CARD8, ARHGEF2, MAEA, DDX1, ZNF217, PRR5L, JPH1, SLITRK5, CEP76, ATP5MF,
DDX39B, PEX11A, PEX11B, PAFAH1B1, ACTB, CSPP1, USP33, SUPT7L, PIN4, NUF2, GSK3A, GSK3B, MED30, CASC3, KCNJ16, GEMIN7, AKTIP, ZC3H8, NUP88, RADIL, GCM1, MED23, RPRD1A, RPRD1B, NCAPH,
NCAPG, CIAO1, PARP4, EIF3C, EIF3D, EIF3G, CD8A, CD8B, RFC3, TICAM1, TICAM2, REEP2, CECR2, SEC31B, SEC31A, DLG1, RCC2, SPTLC2, SPTLC3, SPTLC1, ABCD4, NUP133, NDUFAF1, PRKAR1B, CHAF1A,
CHAF1B, BIN2, FOXP3, IL10RB, MSL3, SVIL, ATP6V0D2, ATP6V0D1, PSMA2, PSMA1, PSMA7, PSMA4, PSMA5, ENKD1, EIF3CL, CCNY, CCNF, CCNH, CDC25B, A1CF, SDHC, CAPZB, TOMM5, SKIC3, HMGB2,
GEMIN8, GEMIN6, GEMIN4, GEMIN5, MCRS1, KIF18A, EIF3H, EIF3I, EIF3J, EIF3K, EIF3L, EIF3M, SLX1A, EIF3A, EIF3B, EIF3E, EIF3F, NOL11, BARD1, ERCC6L, VPS37D, VPS37C, VPS37B, VPS37A, RBM8A,
MIS12, NXF2, NXF3, FAF1, CDC27, CDC26, PPP1R12A, VPS39, CEP95, GPRC5C, TSC1, AHSP, GATB, GATC, DNAH1, DNAH7, DNAH8, GNB1, CSTF2, BPTF, ADGRV1, RBX1, DTNBP1, CDC14A, SS18L1,
UCHL5, PRELID1, SETD1A, SETD1B, SCTR, DCAF13, DCAF12, DCAF11, DCAF10, DCAF17, DCAF16, RPRD2, KLHL25, KLHL21, KLHL20, KLHL22, POLE, POLB, PSMD9, CDC23, PRC1, NUDT21, GLE1, KIF14, KIF15,
KIF11, NLRP1, NLRP3, PSEN2, PSEN1, CNOT9, IGF2BP1, LOXL4, VIPR1, CACNG8, CACNG3, CACNG6, CACNG7, RANBP17, LAS1L, COPB2, SNX17, NEFL, NEFH, OTX2, YEATS4, HMGA2, EEF1B2, BRAP, UPF3B,
CLASP2, CLASP1, NELFB, NELFA, NELFE, XPO1, XPO7, NFRKB, MSL1, DPY30, TAF5L, MED1, MED4, MED8, TCF3, AP3S2, AP3S1, PITX2, AXIN1, ORMDL3, CD3D, CD3E, CD3G, KAT2B, KAT2A,
CSNK2B, SMARCB1, TSC2, SMC4, PRPF19, TRAF6, TRAF7, POLR1C, POLE2, GRM7, GRM1, DYRK2, ELL3, ELL2, CEP44, NABP2, NABP1, TPR, FLT4, FLT1, SET, TSHR, PFKFB1, PPP4R4, PPP4R2,
TMED10, PSRC1, SRPRB, CTDNEP1, IL23R, POLE4, TOMM20, TOP2A, ABRAXAS2, SGCE, SGCD, SGCB, NUMA1, ENC1, BLOC1S5, BLOC1S3, BLOC1S2, EMC9, EMC8, EMC3, EMC2, EMC1, EMC7, EMC6, EMC4,
DNAH2, EXOC1, CENPO, CENPN, CENPM, CENPK, CPAP, CENPI, CENPH, CENPF, CENPE, RAMP1, RAMP3, RAMP2, CENPW, CENPV, CENPU, CENPT, MYO9B, MYO9A, EZH1, EZH2, NDUFB9, NDUFB8, NDUFB7,
NDUFB6, NDUFB5, NDUFB4, NDUFB3, NDUFB2, NDUFB1, STAP1, PGGT1B, KANSL3, KANSL2, KANSL1, RYR2, UPP2, P4HB, SPAG5, CIMAP1D, GOPC, SPTSSA, SPTSSB, ABCA2, VLDLR, RAD50, RNF31, INTS3, MYL7,
FAM110C, SPTB, CORO2A, STK38, DNAH3, CHRNB2, CHRNB4, MAP2K2, PSMF1, UTP4, IFT122, SNF8, CACYBP, CAND1, PRPS1, BRPF3, BRPF1, LUZP6, FBXL15, AFTPH, MTCL1, ATP1A4, ATP1A3, ATP1A1, CFLAR,
ZAP70, RAC3, VCL, TUBG1, TUBG2, UTRN, MYO1F, MYO1E, MYO1C, MYO1A, ANAPC13, BCR, CEP57, SMAD4, EVI5, TERF1, RASSF1, CHD4, CHD8, SKIC2, TTC8, QRSL1, GRIN2B, GRIN2A, CDC73,
BRF1, ERC1, CDK14, KRT76, KRT71, TBC1D5, CNOT6L, ITGB3BP, DDX20, AFF1, DAXX, GNAS, NAA11, GPAA1, UBE2B, C1D, HBB, TPX2, GPR101, RNF8, RNF7, RNF2, ACTR8, ACTR5, ACTR3,
ACTR2, CDKN1A, PELP1, S100A1, SINHCAF, SEC24D, SEC24C, COPZ1, COPZ2, RUVBL1, RUVBL2, DYNC2H1, STX4, STX6, KIF2A, KIF2C, BRCA1, BRCA2, KIF24, KIF23, SMURF2, YY1, INSIG1, COPG2, PLK1,
PCGF1, PCGF3, PCGF2, PCGF5, PCGF6, MAGED1, SMC1A, SMC1B, NDUFV2, NES, PFDN2, PFDN6, DTNA, LATS2, LATS1, DDOST, MCOLN1, TAF1B, MX2, ERLIN1, ERLIN2, CPSF7, CPSF6, CPSF4, CPSF3,
CPSF2, CPSF1, MAD1L1, HEPACAM2, SGO1, SGO2, CR2, CSNK1D, SREBF2, MTA1, MTA2, POLR3GL, KCNIP2, ZWILCH, RGPD8, ACTL7A, PPP2R3A, CEP97, PIGP, TMEM214, FBXW8, FBXW4, FBXW5, FBXW7, CCT6A,
PYM1, INIP, KAT8, KAT5, KAT7, GAPDH, CTDP1, CAMK1D, EIF4G2, TLK2, ASCC1, CACNB3, CACNB4, KIF20B, KIF20A, GNAT3, GNAT2, ADRM1, BUB1B, SENP3, SENP2, SNPH, HASPIN, NCKAP1L, KATNA1,
KNSTRN, PMF1, TRPV3, FGFR1, AP2S1, NAA15, UBE2N, UBE2A, UBE2C, UBE2S, NDUFA6, NDUFA7, COXFA4, NDUFA5, NDUFA2, NDUFA3, NDUFA1, NDUFA8, NDUFA9, BIRC6, BIRC5, TRAT1, HAUS8, HAUS6, HAUS7,
HAUS4, HAUS5, HAUS2, HAUS3, HAUS1, TNFAIP1, RFTN1, GFI1, RET, RBM4, ALYREF, VAMP2, VAMP8, SEC13, CEP19, FBXO4, FBXO5, FBXO6, FBXO7, FBXO8, FBXO9, SNTB2, SNTB1, CORO1A, LZTFL1,
GPR20, KCNMB3, KCNMB2, KCNMB4, FCRL5, PLXNB1, SIRT2, SIRT1, SIRT7, KDM6A, SNAP25, SNAP29, CCT8, CCT2, CCT3, CCT7, CCT4, CCT5, STAG3, SWI5, CTNNB1, TOB1, SNX2, SNX1, SNX4,
PHKG2, DLAT, MED11, MED12, MED13, MED14, MED16, MED17, MED18, HMGA1, MUSK, SCNN1G, EIF5A, TUBB6, RPL13A, KMT2B, KMT2A, KMT2E, LRPPRC, MACF1, NCBP1, NCBP2, NT5DC3, CDC42, MEF2C,
CACNA1C, CACNA1D, CACNA1F, PRKAB2, DDR1, PEX19, PEX14, DCUN1D1, MTTP, HBA1, NCOR1, TES, ALS2, MT-ATP8, TUBB4B, LMO4, LMO7, PSMC1, PSMC2, PSMC3, PSMC4, PSMC5, PSMC6, PHB2, EPB41,
SPICE1, THRAP3, RCHY1, MCM7, MCM6, MCM5, MCM4, MCM2, MCM9, EPC1, EP400, MED7, UMOD, RNF168, LEPR, NHEJ1, NCF1C, TRPC4, NOD2, DYNC1H1, VPS18, VPS11, LAMC1, EMC10, CASP5,
CASP8, CASP9, PKD1L1, KRT20, SPACA9, NCF1, NCF4, IRAK1, SMARCD3, SMARCD2, SMARCD1, CEP290, TNKS, ACVR1C, TNNT3, TNNT2, DMAP1, MITF, RPTOR, PKP4, PLXDC1, PAAF1, RAMAC, ATXN7L3, TNNI2,
TNNI3, SUZ12, MZT1, GAN, SUV39H1, DIS3L, CRBN, TSG101, CXXC1, DIPK2A, PGAM5, PPP1R9B, KATNB1, MTBP, PRMT5, PPARGC1A, PPARGC1B, RBPJ, BLOC1S4, ARPC1A, DDB1, PLCG1, IKBKB, EPAS1, CHAMP1,
PNPT1, SCN2B, PRPF31, SPOPL, SNORA29, ZNF207, NPPB, BABAM2, FBXL7, CTR9, HTT, LRRC8A, ELL, SACK1D, NPM1, PPP3R1, AP5S1, SERP1, NPR1, EGFR, WDR82, USP28, ARHGEF7, JTB, MYO3A,
RACGAP1, KEAP1, TSLIG1, SMN2, POLA1, SMN1, CARD10, CARD17P, CUL4A, CUL4B, MAPRE1, MED29, MED21, MED20, MED22, MED24, MED27, SEPTIN9, TRIAP1, HMGXB4, BAHD1, ECT2, NR3C2, ATP6V1D, ATP6V1F,
DTL, ATP6V1H, RBM14, MVP, ALK, ALB, SOX9, NCALD, CD4, ADCYAP1R1, GOLGA3, DNM2, RAD23B, RCOR1, STRA13, DNM1L, PLEKHG6, RNF11, BOP1, EIF2B4, EIF2B5, EIF2B2, EIF2B3, EIF2B1, IFT140,
PSMA6, NDRG1, CLNS1A, ZER1, ZNF326, PIGC, PIGH, PIGR, PIGS, PIGT, PIGU, PIGY, NTRK1, NTRK2, NTRK3, AKAP4, EIF2A, CETN2, CETN1, CDK5RAP2, BAX, ACR, ATP5MG, TCP11L1, TAOK2,
NSMCE1, NSMCE2, HBA2, ERBB4, SELENOS, CDC16, VPS41, NDUFS1, NDUFS2, NDUFS3, NDUFS4, NDUFS5, NDUFS6, NDUFS7, NDUFS8, MICAL1, CLTA, CLTC, FLG, SNRPN, SNRPB, SNRPF, SNRPG, SNRPE, HINT1,
E2F6, GPR160, TBP, SLX4, RTCB, RBBP7, RBBP5, RBBP4, MIER1, TOLLIP, PPP2R5A, PPP2R5C, MLLT1, MLLT3, UBAP1, PEX3, PEX2, PEX5, PTPRB, PTPRA, BRCC3, CENPS, WDR35, EIF4A1, EIF4A3,
AUNIP, TFPT, FAAP20, APC2, LRWD1, RAB11A, RAB11B, ZBTB16, DDX19B, TRIM63, PRKN, TELO2, TNFRSF1A, NDUFA10, MAD2L1BP, INO80E, INO80B, INO80C, FNTA, VIM, AP2M1, FBXO44, TAF6L, LRP1B, BBS9,
BBS1, BBS2, BBS5, BBS4, BBS7, PIK3CA, PPP4C, PIK3CD, PIK3CG, ZSWIM7, MAX, MAK, CSDE1, CLIP1, VMA21, TBL1X, PAK1, SUB1, DRC4, ACTA1, WASHC2C, SH3PXD2A, SMARCA1, SMARCA2, SMARCA4,
SMARCA5, CUL9, CUL5, CUL7, CUL1, CUL2, CUL3, MMGT1, ARHGAP8, ARHGAP6, ANXA11, PTP4A1, GRB2, POLR2E, POLR2D, POLR2G, POLR2F, POLR2A, POLR2C, POLR2B, POLR2L, POLR2I, POLR2H, POLR2K, POLR2J,
CTU2, SIN3A, WASHC1, ING4, ING5, RNF40, ING2, ING3, CACNA1S, BTRC, IFNLR1, DEPDC1, SCYL1, STXBP1, ENY2, ICE2, ICE1, CDK1, CDK2, CDK4, CDK7, CDK8, CDK9, SUPT3H, SYK,
TBL1XR1, CENPC, CENPA, TLR2, TLR1, TLR7, TLR4, NUP205, RTF1, JAZF1, BCL10, FBXW11, MYH10, MYH13, PPP2R1A, FANCF, NAA38, NAA35, NAA30, NDUFC1, NDUFC2, BMI1, RANBP2, UIMC1, CCNT1,
MC1R, PLCB3, FAS, COG8, COG3, COG2, COG1, CHTOP, COG7, COG6, COG5, COG4, CFTR, MNAT1, AR, NDUFAB1, FAAP24, IFNL1, TIMM10, RNF20, TAF8, CNOT8, CNOT3, CNOT2, CNOT1,
CNOT7, CNOT6, RNMT, DDX11L8, MYO6, INSRR, SLC11A2, TUBB2A, TUBB2B, NELFCD, ATP5PB, TOPBP1, GJD3, NUP42, TIMM21, CASP10, CTNNBL1, PTPRN2, POLD1, POLD3, ORC6, ORC4, ORC5, ORC2, ORC3,
ORC1, VPS54, THOC3, THOC2, THOC1, THOC7, THOC6, THOC5, RECQL5, ELOB, CEP131, PPM1F, PPM1E, PPP1CB, PPP1CC, PPP1CA, PPP2CA, PPP2CB, VPS72, ARPC3, ARPC2, ARPC5, ITPR2, ITPR3, IGF1R,
HID1, RING1, DDX11, TAS1R2, MSH2, MSH6, GPR84, TOX4, HCFC1, AP5M1, MYO18B, NCAPD2, NCAPD3, ZNF350, SMC3, SMC2, SMC5, SMC6, ARL8B, ARL8A, HNF1A, UBE2E1, MCM3, FBXO21, FBXO27,
FBXO25, FBXO24, AIM2, IQGAP1, IQGAP2, TUBA4A, LAMTOR4, LAMTOR5, LAMTOR1, LAMTOR2, LAMTOR3, CYCS, ANAPC15, ANAPC16, ANAPC11, ANAPC10, MYC, SPC25, SPC24, AMOT, CCND1, CCND2, INSIG2, TAF13, TAF12,
TAF11, TAF10, NDUFV3, NDUFV1, LAMA1, LAMA5, PKHD1, CNOT11, CNOT10, PAF1, UNC119, KAT6B, KAT6A, IMPG2, GPR37L1, ABRAXAS1, AP1G2, SCP2, HJURP, ACTL6A, HSPA5, HSPA8, PPP2R2A, PPP2R2C, CEP89,
CEP85, PES1, ASB4, NDC80, SNAPIN, WDR62, SKIC8, SLC25A6, SLC25A5, MED26, USP47, ZPR1, TAPBP, MCM3AP, COMMD1, SEM1, CHUK, ASH2L, NUP35, NUP37, BAZ1A, TAF9B, NSMCE4A, RLIM, PKD2L1,
RGP1, JADE3, JADE2, JADE1, STX1A, KRT82, KRT84, STX12, STX17, PAN3, PAN2, NDUFB11, NDUFB10, ATP23, CNP, RIC1, SCN4B, ACTA2, ZNF224, SPCS1, PEA15, TNNC1, TNNC2, UBE4B, TRPC1,
PLEKHA2, TRPC5, MYH2, MYH1, MYH6, MYH7, MYH8, MYH9, BAGE3, PHF12, GPR37, BCCIP, STUB1, CAPN6, SEPTIN12, GRAMD2B, VPS16, CNEP1R1, TUBGCP3, TUBGCP4, TUBGCP5, TUBGCP6, NCKIPSD, ARID1B, ARID1A,
EIF4E, MYO5B, CEP162, BMPR1B, CD2AP, GNGT2, CAVIN1, ITGA9, ITGA5, ITGAX, ITGAM, ITGAE, PRKAR2A, MAGT1, EIF4E1B, HOXA11, PDK2, KDM1A, PSMB9, PSMB8, BEX1, CHMP4A, CHMP4B, ADRA2A, FKBP1B,
MAP1A, MAP1B, KIDINS220, LAMB2, HLA-DMB, GABBR1, CASQ2, ABI2, ABI1, KRT31, KCNA4, KCNA5, KCNA2, KCNA3, KCNA1, CYFIP1, BCL2, SERPINB6, HLA-A, HIRA, ACTN2, EZR, TFAP4, NAT9, FOXF1,
RAPGEF2, KCTD10, SSX2IP, DCX, ARCN1, INTS11, FMR1, CBLL1, NCR1, SCN1B, B9D2, SCRIB, WWP2, JARID2, NACA, NR6A1, CRHBP, FERMT3, KLC2, NRP1, NRP2, DYNLT1, STRA6, INTS12, INTS10,
YWHAQ, GRIA4, ARL6, DCTN3, FGG, FGA, FGB, AHI1, ABCB8, LRP5, HLA-DOA, HLA-DOB, MAP2, MAP7, CHRNA5, CHRNA6, PRPH, WASH4P, RSF1, HDGF, TEX14, DYNLL2, COL6A1, COL6A2, GPN3,
NFKB1, CAPZA2, GRIN3B, LIN7C, IMMP2L, AP2B1, RANGAP1, KCNN1, MAPK1, SHISA9, NASP, HCLS1, KIF3B, KIF3A, DIAPH1, ATP6V1E1, SARM1, B9D1, OSM, TMED3, HNRNPC, H4C3, H4C2, H4C1, H4C6

Gene set: protein complex
Any macromolecular complex composed (only) of two or more polypeptide subunits along with any covalently attached molecules (such as lipid anchors or oligosaccharide) or non-protein prosthetic groups (such as nucleotides or metal ions). Prosthetic group in this context refers to a tightly bound cofactor. The component polypeptide subunits may be identical. (Gene Ontology, GO_0043234)
